abolished actin filament bundle assembly
Schizosaccharomyces pombe, PomBase single-locus phenotype annotations

A cellular process phenotype observed in the vegetative growth phase of the life cycle in which the assembly of actin filament bundles does not occur.

Identifier: FYPO:0006026
Synonyms: abolished actin bundling; abolished actin filament bundle assembly during vegetative growth; abolished actin filament bundle formation; actin bundling abolished
Parent terms: is a abnormal actin filament bundle assembly

Genes whose perturbation gives this phenotype (2):
- ain1 (alpha-actinin): ain1-R216E (amino_acid_mutation, Not assayed or wild type, Other) PMID:28338873
- fim1 (fimbrin): fim1-A12 (partial_amino_acid_deletion, Not assayed or wild type, microscopy) PMID:21642440; fim1-A1 (partial_amino_acid_deletion, Not assayed or wild type, microscopy) PMID:21642440; fim1-A2 (partial_amino_acid_deletion, Overexpression, Other) PMID:11694585; 3 more
